Organism: Homo sapiens
Source: Harmonizome dataset Heiser et al., PNAS, 2011 Cell Line Gene Expression Profiles (part 1 of 2)
Set type: cell line
Association: gene-cell line associations by differential expression of gene across cell lines
Measurement: gene expression by microarray

High expression (1801):
WNT6, ZFP42, PPIE, CHRNA3, TEX12, CLIC5, CSF3R, TYK2, PIN1, BIN2, ATP6V0D2, IRX6, GPLD1, DIRAS3, MORN3, OR4K1, FGL1, KLRF1, CASP14, SLC1A6, FMO6P, ATG4D, DNASE2, PDCD2L, BSND,
WRNIP1, SPIC, LANCL2, UBE2J2, TMEM18, B3GALT6, NFKBIB, WT1, PANK1, RAVER1, ALDH5A1, CCNB1IP1, STOX1, MRPL4, MYOM1, SORBS1, ASCC1, EIF3G, TSPAN10, SEC61G, AP1M2, RLF, SIRT1, CHODL, P2RY11,
FBXL12, EIPR1, FOXI1, DNMT1, NFYC, MAP1S, SOS1, ACP1, IMPA2, SLC44A2, EEF1E1, MRPS15, USP24, PGLS, CYRIA, RASSF1, PSMA3, RFXANK, UBL5, ASF1B, KRI1, CC2D1A, TTC17, PPM1E, BTAF1,
APOM, PTGIS, U2AF1L4, LEMD1, PSPH, NDUFS5, STARD8, SLC45A3, OPHN1, ENOSF1, ATP6V1B1, LXN, IL27RA, DNM2, HEATR3, METTL4, NOL10, SLC67A1-AS, FUT9, CPAMD8, ADCK1, SAP30L, H1-4, ST3GAL3, TGIF1,
GMDS, THOC1, CFDP1, OR5P3, RPP40, UBE2J1, ACSS2, ZKSCAN4, KEAP1, SLC1A3, PPCS, SP4, OR5P2, CCDC124, TMPRSS13, CPSF3, RPS7, RFC3, TMC1, ERMAP, AKAP6, DDX50, INTS11, ACP6, GPI,
TCHP, SEC14L5, HSF2BP, ZNF404, ZFAND2A, TYRL, TAF1B, MAST2, PPA1, ZNF713, MYO9B, TIMM9, KLHDC8B, SLC6A2, TRMT11, CDC37, NIPSNAP2, TMEM161A, ZNF76, FASTKD4, HMBS, WASF1, COQ3, NBPF3, ANK3,
RAB8A, GPATCH1, SLC6A12, NPM2, ABHD8, PARP2, TMEM38A, MAGEB4, MINPP1, YIPF2, FBXO9, MTIF3, SENP6, PTCHD1, MRPL39, DDX49, SETD4, HSDL1, SPIN4, TRIM69, TYSND1, STAC3, ZNF653, INTS1, NDC80,
KDR, EIF3M, CENPA, CCDC73, CNOT8, FAM32A, RP9, SLC23A1, KLHL31, CCT6A, MAP3K7, AK5, SUPV3L1, CCHCR1, ADPRS, PLAAT1, CYP27A1, DTNB, ALDH1L2, LGALS12, GAS7, SYCP2L, LSM14A, EXTL1, CD22,
ST8SIA1, SLC28A1, IL22RA2, GRAMD1B, SNX15, MAT1A, EPM2A, DONSON, KRT75, LSM10, ARG2, XAGE2, SMC6, CHCHD2, MAP3K5, ANKRD13C-DT, RWDD2B, CEBPG, APEX2, S100A4, MXD1, MEGF10, GMNN, ACYP2, PRKCSH,
HTRA2, STAC2, TUBE1, MRPS17, RNASEH1, IER5, RNF214, RIOK1, GPT2, TMEM147, SSR1, GET3, CHCHD1, DDX3X, RCAN1, GJE1, TEAD3, ABCC10, TMOD1, ST6GALNAC5, RARS2, DEK, RARRES1, TTC31, QTRT1,
LAMA4, LYNX1, KRCC1, MRPL2, COG3, RPS12, CCR3, ILF3, COPE, B3GLCT, AKAP14, ATPAF1, CLCN5, EXOSC5, GLTP, SEPTIN6, MARS1, PLCG2, TRIM38, FCGBP, RHPN2, ATP13A5, CHAC2, PLN, CCNG1,
DTNBP1, PDCD2, TTLL4, OXGR1, UPF3A, HDAC8, MFHAS1, WDR18, DDX1, NCOA4, EPS15, CYP4X1, DUSP22, KRT10, SMAP1, ADAM17, KCNC4, GLRB, GTF3A, TRIB3, MBTPS1, LEMD2, ARHGEF6, KPNA5, DHPS,
TAF1C, SUMF2, RRAGB, PTPN2, GART, GCSH, ASXL2, GYG2, MTRF1, ADI1, ECSIT, CCNJL, EIF3I, TNKS2, PTH2R, HACE1, HOMER3, SPAST, PRPF38A, CSAG1, SLC35F2, NUDCD2, NWD1, TM4SF4, ANKRD27,
SMCHD1, HTATSF1, ATP8B4, QRSL1, CSNK2A2, PDE9A, CCDC25, SIN3B, PBX2, CHI3L2, IFRD1, MRPS18A, MEF2B, TTK, MRPL22, EXOC5, HOOK2, E2F3, PAX7, SMARCA4, ZNF684, TMED1, PIGF, NUDT19, MEMO1,
NRBF2, PABPC4, API5, CCNC, UPF1, SNRPA, HIGD2A, ZYG11B, CITED4, TMEM183A, IAH1, SPON2, PRKACA, ANKRD16, UTP11, FIG4, AAAS, ACOT1, CCR2, DNAJC6, SANBR, PUM2, DDX41, QSER1, TRAPPC3,
LHX4, RFPL1, CEP76, OMA1, HNRNPA2B1, CEACAM19, S100A3, NRN1, UBAC2, CDYL, FGD1, CWF19L2, TRIM48, BGLAP, UBA52, UQCRH, VGLL1, HACD2, MRPL52, USP28, PHKG1, GNE, RNF8, CNBP, SSX2IP,
S100A7A, TCP1, PMCH, SF3A3, RGL3, GTF2F2, HIPK3, MAGEA2, DPP4, CARS1, POLR3C, ACOT2, GARS1, HOMER1, KIT, MAGEA6, NFE2, OVCH2, LBP, NPY5R, SLC15A1, XPOT, CSAG4, CSAG2, ZNF341,
UPF3B, KCNN4, POLR2G, SPIRE1, BRD7, PAK1IP1, WASHC2A, SDF4, ROCK2, STRN, SGSM1, ALPP, THYN1, CAMK2G, ATP6V1C2, KLK5, SHMT2, GCDH, TLR1, MRPL18, FILIP1, AZIN1, PREB, HUWE1, PDS5B,
KLHL7, MAGEA12, FIBP, ALPG, KCTD14, RNF217, TFE3, YES1, DENND10, RALA, HR, ITGB1BP1, HDAC5, DMAP1, RNGTT, RCOR2, ADAMTS17, PEX13, ANKS1A, USP14, TYMS, TMEM14C, EXOC2, MIA2, UQCRFS1,
TBC1D1, NFYB, PDIA6, ZNF354A, ALDH1A2, GMIP, ACIN1, MGAT4B, PEPD, TTC7B, MOCS1, TAF7L, LRPPRC, ATG5, STX10, ZNHIT3, RWDD1, HOOK1, HMGN1, SLC13A3, OPRK1, ATF1, HSD17B6, PC, BRCA2,
CPSF2, ALG6, IQCB1, OR1E1, CCDC69, ATP6V0A4, NR2F6, ZNF391, GNAO1, WASHC2C, DISC1, BID, CCNQ, ZSCAN16, NQO2, YWHAQ, ZSWIM7, COQ2, CCR1, MAF1, FAM135A, TNFSF4, YARS1, H2BC15, FARSA,
PRKCE, UPP1, WBP4, UXT, NOL7, SYTL3, PCCB, EIF4G2, PCNP, OTUD5, TSSK2, RPL18A, PHGDH, MRPL32, TMPRSS3, POLD2, GLMN, PTMA, ZMYM4, SARS2, TAF8, TBC1D25, TIMM17B, HDAC6, DCPS,
ACTR6, NR2E1, SAMD1, TFAM, MRPL48, FANCE, HMGA1, S100A7, TRIB2, HNRNPR, TTPA, UBE2D4, RBM14, CDKAL1, ATG4C, FARS2, SERBP1, CRYBG2, ZXDC, PDK3, ARID3C, CYB5R4, WDR4, SCML2, OSBPL11,
PRR3, KLK6, PHF11, PPIH, RNF125, UGP2, LIN7C, RNASEH2A, HDDC2, OSBPL9, GARRE1, LSM4, RPS10, XPO5, HLCS, EIF2B4, OR6C70, ARL13A, MPST, CR2, SLC31A1, CREG1, TAF11, LRCH1, SLC25A5,
PWP2, KBTBD7, BIRC6, ZZZ3, CCDC28A, PPARA, RPL21, TLX3, TIMCC, EXOSC8, GATAD2A, ZBTB24, MAGEA3, MME, ECHDC1, ZSWIM4, OGT, CLDN8, ADAMTS4, PNPLA6, AMD1, CCT8, H4C1, FKBP8, MSH2,
ZPLD1, GFOD1, TIMM23, NTN4, GAB2, ATAD2B, MED12, NHSL1, SUV39H1, MOSPD2, ATP13A1, ZNF674, SNX8, MRPL49, WTAP, MTO1, RCN1, ZNF781, THSD7A, KRT23, MLYCD, ICAM1, STAT5A, DSC1, TRIM4,
GRK6, SLC37A4, NEFH, PPP4R3B, CISD1, ART3, OBP2B, BMP5, CASP10, CRHR1, BNIP1, GOPC, SRD5A1, RIC3, H2AC14, CHERP, SCMH1, TAF6L, ARRDC2, PARP6, SAV1, RPS6KA2, GADD45GIP1, MYPN, STMN1,
AHCYL1, SLC25A15, VPS26B, DNAH11, KCNK3, BHMT2, SLC28A3, ZNF507, CA9, ANKMY2, IGBP1, TLR7, USP33, SIRAL1, MRPS24, ARID5A, CUTA, TCF3, ZDHHC14, NDUFB11, MRPL3, ALPK3, NSD1, NUP42, GFOD2,
P2RX7, LARP1, ZFYVE9, CASP8AP2, FBXL4, H1-5, BRPF3, DHX57, USP34, KIF4B, SIM2, DDX51, MTRR, MDN1, TALDO1, EGFR, ISLR, ZMYM3, TTC9C, UBE2D1, SLC16A10, LY6D, PRKD3, SLC16A13, WIPI2,
MTF1, PINK1, KIF2C, MRPS22, SRPK1, NOTCH3, ZNF777, EIF2AK1, NPY1R, ATP5PO, ARL16, THUMPD2, SLC6A17, VLDLR, VPS26C, SERPINB1, ACBD6, POLR1C, VPS26A, TAOK3, STAC, HEATR5B, PHF1, TIGD2, BTN2A1,
CYP39A1, RHEB, ARID4A, BPHL, PDCD10, TMCO2, WDR45, WDR74, FYRD1, LONP1, BTBD2, SEMA6B, AKTIP, GDF1, SLC25A10, LYRM2, PRP4K, CCDC137, IRAK1, TSPAN33, ZNF33B, CDCA8, ABCF1, TSPAN6, ARTN,
CENPN, SERAC1, WHR1, RASL10B, RPS8, NUFIP1, CNOT1, BCL6, ELOF1, SMPD2, TIMM10, SLC25A27, PDCD5, PACSIN1, PKN1, GPRIN2, WNK3, GTF2E2, MRM1, KLHDC3, XKR6, PGM2L1, GMPS, MRPS18C, DAND5,
REV3L, CTH, ZNF181, HBS1L, SLC25A14, RPL11, ATP6V1E2, RUFY1, PDSS2, ZMAT4, SMPDL3B, GPKOW, RRP1, MAD2L1BP, PPCDC, RCVRN, RGS2, DOCK6, DIRAS2, TTC32, ATP13A2, HDAC2, CCNJ, CEPT1, AKR1C1,
TBP, RBL2, RANGRF, GRB14, EML4, ADK, MRPL37, EFL1, DAZAP1, USP39, FEM1A, ADGRL1, SYNE2, DYNLL1, ZNF451, NRIP1, CDK3, TBC1D9B, CBS, CDK8, MTA3, AIP, FGF7P2, NKAP, GJA5,
USP1, RCSD1, HECTD3, SLC43A1, TRIT1, MRPS16, DPY19L3, ZNF705A, DLG4, TRPV6, ZNF318, STAT3, VTI1B, RFNG, ITGB3BP, PATJ, ADRB1, ELP4, RMND5A, KCNS1, SYNCRIP, TPD52L1, POLR1H, TBC1D7, PFKL,
GBGT1, PSMD7, POU2F3, TBC1D22B, TGDS, COX19, LSM5, CCDC92, CCR6, UBE2A, ZMPSTE24, SLC6A9, NEK3, FMO3, KCNH7, TPT1, SPOCK2, DBF4B, RACK1, DCUN1D2, MRPL34, BBS2, SLC47A1, LIPJ, USP4,
MBD4, ZFP57, RPUSD4, GRAMD2A, PDHX, H2AZ1, SNRPG, CAD, NDUFA13, RRP1B, GTF3C6, LRP3, TOE1, BUD13, DOCK9, FAM110C, POLR2K, R3HDM1, ASRGL1, GADD45G, SIRT7, ZFAND2B, KIAA0586, RAB40B, PPIA,
ZBTB44, USP16, GTPBP8, ARHGEF5, TUBG1, SNRPC, MRAS, SCP2, PABPC1, AFG3L2, ZFP1, EEF1A1, ZNF454, RHBDL2, LYRM4, NT5DC1, MRPS26, WAPL, ARID3A, TMEM53, OR7G2, RPS19, IL20RA, ZIC1, SLC25A33,
NUDT22, SAT2, RSRC1, ENOPH1, YJU2B, YRDC, EIF3K, OR8H2, SIRT5, GRK5, LCA5, TXNDC12, OSGEP, FLOT1, NBPF8, PUSL1, E2F6, EFNB3, CHEK2, OR2T5, WNT10A, PCK2, MRPL12, AKR1C2, WDR43,
EPHB6, ULK2, THADA, RANBP9, FRS3, SLC27A1, RBM38, SNX14, BRMS1, NBPF4, PFDN6, ATP5MG, GABRA3, USP45, ZNF439, AMOTL2, PCGF1, WWC1, RPL26L1, PSMB5, RAD23A, GPR180, MBOAT2, DENND10P1, RPS6KA1,
SLC25A21, ATP5PF, CTSH, KPNA6, DNAJC15, TST, PDE5A, PEX7, PSMA2, ARMC10, RPL3, ZNF184, MACROD1, HKDC1, MCM9, MDH1, FBL, PQBP1, IMMT, CEBPB, CHCHD6, DNAJB12, TMEM14B, PRDX4, RPL10,
RPS15A, KIAA1191, ZC3H14, ENPP4, PRMT5, VSNL1, GET1, NBPF6, ZNF362, CEP192, RPS16, GTPBP2, EIF2B2, OR2AP1, ZNF512, MSH6, IPMK, GADD45B, PRKCI, PSPC1, TCHHL1, PSMB2, CX3CR1, EEFSEC, KIF21B,
SLURP1, TRIP10, GNL2, MTA1, PPP2CB, NLGN3, FZD5, H2BC12L, PLEKHA8, TSLIG1, HMMR, TPBG, AGBL5, SLC26A4, GPNMB, WTIP, RAB15, PRDX2, MUS81, GLP1R, PANK4, HECW2, GTPBP3, AKR1C4, RBM26,
DCDC2, CCT4, AKAP7, RNF216, DPH2, CDC34, CXADR, TRMU, PROM1, PLRG1, COMMD2, NFU1, ZSWIM5, ANAPC4, ZNF354C, RNF144B, CMYA5, PSMG3, MAD1L1, STRA6, LYPLA2, SLC5A6, APOO, RAB10, CHEK1,
EI24, MGA, MTHFD2, POU6F1, TF, TFCP2L1, U2AF1, COCH, ASNS, SEH1L, ZNF292, PHIP, CDC20, OLFML3, ITGA9, MRPL33, COX17, ADGRG1, MTHFS, DGKH, SYT15, USP25, DPAGT1, OR4X1, CBL,
ELK1, PIP4P1, ITSN2, SIM1, ANKRD46, SMG5, POLR2C, PKN2, XRCC1, PPP2R3A, ADARB1, RAB12, HELB, UBL4A, RPL36A, ADAM28, SSBP3, RRM2, AHSA1, SLC2A12, SLC25A19, MUTYH, ASAH2B, ROBO1, WDR24,
PI3, POLA1, AFG1L, SLC15A3, STAMBP, NOC2L, GFRA3, TCP11L2, SFMBT1, SLC4A11, PPIL1, ROPN1B, ACTR10, AMOT, BABAM2, CDC14A, NBPF15, LRRC8D, TLR6, SH3KBP1, PPP1R3C, HNMT, POFUT4, PTK7, FLVCR2,
CLEC7A, ZSCAN18, NFKBIE, MRPS31, HIBADH, TRAF6, GABPA, IRS4, TUBGCP4, ETV7, PGM2, AZGP1, PPP2R5D, CHAF1B, ZDHHC20, MTHFD1L, PTP4A2, NBPF22P, DYSF, LRIG2, SLC27A5, RYK, DENND2D, EXTL3, NRDC,
RPL5, EXOSC7, KCNIP1, AKR1B10, NCOA1, NDUFB7, CDC16, EBP, ICOSLG, SYT12, PSMC3, TTLL7, RIMS4, PLEKHF1, MAP2K2, RPL7L1, PCSK9, LGALS7, TNPO3, CDK5, DOCK11, ARID1B, ZNF585B, BOC, MRPL11,
TUBG2, CCNE1, EIF5, CAPRIN1, PPP2R3B, OR9G1, ALDH1A1, EXT2, GALE, LIPK, SEC14L1, ASS1, MUC15, ANKRD13C, GKAP1, ADA, NPBWR1, BUD31, STC1, POPDC3, OR8J1, CCAR1, DHX9, PAFAH1B3, TENT2,
STK16, CDC5L, KARS1, LRRC40, PTPMT1, OR4K2, POLR2J, DLST, TOMM40, ZNF599, SP6, NUP153, HSPBAP1, CPVL, ZFHX2, CLPTM1L, CYP1B1, COG6, USP26, TNNC1, PMS2, GRAMD2B, RRAGD, MRPL16, ERP29,
KRT86, SOD1, RPL13A, SLC35D2, ANKMY1, PCDH9, NSUN4, GEMIN5, SRI, ZNF706, NCAPD3, RPS5, CCT5, ACAT2, PDC, CCDC18, RIN3, CLYBL, MRPL17, ACADVL, UROS, LAS1L, GNG5, OIP5, PDE6D,
RPL31, SPTB, SNTB1, FBXW11, GTF3C2, BMP2K, POLRMT, NUS1, INPP5B, SAP18, SLC4A1AP, OR4C13, HYLS1, BUB1B, SHLD2, STK38, TBL3, OBP2A, H1-2, RCAN2, NUDT3, MTCH1, RBBP7, ZNF565, H1-1,
TUT1, BOLA2, HERC4, MAN2A2, PLPP2, MAPK13, MR1, ZNF302, PRSS16, MSMB, DYRK1A, LMAN2, CUL5, SDHA, FAM50B, FBXO2, ASB14, WARS1, RPL22, H2BC11, CD82, VWA2, BCL7B, COQ9, ACTR8,
RPL37, CHAC1, DNAJC9, MRPL42, TIMM50, SYT11, PHF3, SHKBP1, CARM1, FLT3, SLC9A6, SH3YL1, ATP1A1, SNX3, PIK3AP1, GTF2IRD1, IL10RB, MRPL23, F8, ZFP36L2, NDUFS6, MYBL2, SNIP1, HMGN3, WDR77,
PLCZ1, GTF2A1, TMPRSS2, GAN, EIF3B, PALMD, SLC17A5, CLPX, IL17RD, WDR91, MCRS1, BACE2, STEAP4, STAG1, MORC3, GCLM, ZNF607, FAM131B, RNASEH2B, VSTM2L, CRTC1, RAB3D, SETD6, ME2, MARCHF5,
ATP6V1C1, HK2, TAFAZZIN, ASCL3, CNTF, RIMS3, PPIL4, ZNF554, NUP54, OLFM4, DGUOK, PLXDC2, CPSF4, B4GALT4, LATS1, PRPS2, SSBP4, ZNF433, YBX1, ARRB2, GTF2H5, USP54, FMO2, STXBP2, TFG,
USP42, TUT4, ELOVL4, FTSJ1, ZNF627, PSMA5, SPNS2, PPM1B, PIGP, PRAMEF1, ZNF383, BCL11A, PTPN4, VEGFA, RSPH10B, ZNF45, RAB23, PHKA1, TARBP1, ANAPC11, TPMT, RNF7, DCBLD1, GEMIN7, TFEB,
NARS2, KGD4, B4GALNT3, ZNF232, KBTBD6, PPIL6, OR5K2, IL2, BRD4, DNAJA2, METAP1, PLCH1, FCHSD2, BRWD1, NCOA7, RBM41, CDAN1, CHI3L1, TPM1, MRM2, YKT6, SASS6, REPS1, GPR108, UQCRC1,
AKAP11, GK5, ZFR, ADGRA2, SPRY2, PTOV1, OR9G4, TSC22D3, TAF6, GRTP1, ZFYVE16, CMTM8, MTF2, ARID5B, PPP1R13B, FBXO3, PABPC3, PELI1, TANK, DMGDH, RABGGTA, POLR3K, DEPDC1, GCC1, MRPL1,
KPNB1, PSG9, NPM1, MYCBP2, NKRF, CDCA2, ACOT11, TLE1, MBNL2, PPP4R1, AHI1, IGF1, GUCY1B1, KCMF1, BMPR1A, UGT2A1, GNL3L, NDUFV2, OR4N2, TXNL4A, PEX6, DTX4, SLC25A32, ZNF32, NFIX,
PRRG1, ANAPC1, EZH2, FASTKD3, SLC35A5, KLF8, DDX19A, HSF2, POU4F1, ENOX1, ARHGEF2, ZNF608, ZNF346, SLC29A2, MRPL19, OR1S1, E2F2, CBX3, AKR1B1, ARSK, SLC38A3, ITGB8, MTRF1L, IMMP1L, GIPC1,
ADGRL2, SLC4A7, GRHL1, RPS17, HMBOX1, GAS1, IFNAR2, ZNF8, POP4, KLF15, SOS2, DVL1, CPSF1, GSK3A, KLF11, PSME2, PSAT1, ZNF700, TRIM33, CIAPIN1, GPRC5B, TDP1, ALG5, AK2, PEF1,
SMYD2, HS6ST1, LRRC39, ESCO2, ABCF2, PRMT2, SACK1D, HUS1, PRDX6, SYK, CAP2, ASF1A, H2BC6, RPL13, ADCY3, TMLHE, DEPDC4, CCDC34, ZNF750, TATDN1, OR8U1, PACSIN3, USF2, HADHA, CASK,
RIPK1, UNK, ZNF329, IQCC, ACAT1, PALM2AKAP2, ZNF410, LYG1, STAP2, MGP, DDX4, DR1, STARD13, MRPL58, FRY, EPB41, EIF4EBP1, CDCA7L, CCDC6, CCDC136, KBTBD2, ZSCAN23, CNOT7, SCLY, NEK10,
NDUFS3, CCDC91, PADI1, PCDHB8, HSPH1, MAPK8, MEST, ANP32E, TTLL5, UFC1, KIAA1586, SCD5, TXLNA, TBX19, RHCG, ECT2, MMD, RNASE10, BCLAF1, CSTB, POLR2I, RAB6A, SF3B5, ZNF382, ZP3,
MRPS5, CD40LG, NCAPH, BFSP1, NCKIPSD, HP, ZFP36L1, MRPL9, ZFPL1, WNT4, SNX30, YY2, GSK3B, EIF2A, CKAP5, RAVER2, METTL5, OR4C45, FA2H, UCP3, ALKBH8, BANF1, VPS37C, MOCOS, ELOA,
CBLC, OR2M3, HEMK2, PCM1, BRWD3, LRP8, ADCK2, CAP1, ETV4, TACSTD2, AARSD1, SEMG2, CENPQ, SORT1, ELK4, OR51L1, ZNF443, RGL2, STAU1, OCRL, CCDC120, COX7A2L, PSMD10, SRP9, ANKRD55,
KPTN, RFPL4B, VDAC2, MAGOH, TLE2, MED11, ZNF638, RPS3, IFITM1, PSG3, PDCL2, TBPL1, AFG2B, DCAF1, ADAM18, KRT10-AS1, KYAT3, OR1K1, ATP5MF, GLRX5, FTH1, ST7, RPS4X, CCDC90B, ABTB2,
MTA2, ATAD1, SH3BGRL2, MOSPD1, RBPMS, RPL12, SYCP1, PHTF1, NSUN7, MACROH2A2, NOB1, MAT2B, ARHGAP29, KRT83, PLEKHA4, BCKDHA, MAN2B1, SCYL2, ATF4, CRABP2, VTCN1, USF3, STIM1, B3GNT3, FHL3,
PCGF5, STIP1, RAD54L, KLHL26, PAIP1, YIF1A, IGLC1, MECP2, PGM1, NUP62CL, TTC5, SULT2B1, RPL14, ZNF117, LRRC61, DSP, MRPL43, ARHGEF12, CPNE2, PRKAR2B, NFE2L3, ZCCHC8, CLECL1, AGK, THAP11,
UPF2, ALDH3B2, SOX9, DUS4L, LRRC1, SLPI, STK11, ZYG11A, AFTPH, RPL10A, SPINT3, DAP, FOXO3, TARS1, RAB43, XPO4, OR4S1, CCDC82, PPP4R2, AMN1, ZRANB1, OCEL1, VPS54, VTA1, ILF2,
SLC27A2

Low expression (2252):
ERCC4 RB1 MGRN1 HMOX2 KCTD5 TCF12 EIF4G3 ANKS3 UBN1 TXNIP SLC22A1 SMAD4 ROGDI NPBWR2 OR1L4 KCNE5 NR0B2 CD248 CCDC27 IL25 LDOC1 SLC22A12 CYP2R1 TEKT4 CCDC17
CXCR6 STARD3NL ZNF500 NUDT16L1 SPI1 CA7 GPR179 PRSS21 SCGB1A1 ITGA7 KLK13 PLA2G4D OPRM1 SLC30A10 CD28 FTCD SCN5A OR6F1 PKDREJ PLA2G2E MAGEE1 TPSG1 STX11 LENG8 STK39
PLEKHA5 GPR150 F10 KLK3 SEPTIN12 FGF18 EGR4 MMD2 VTN FGR SLC46A2 TPSD1 PRAP1 PGLYRP1 PRKN ALX3 SNX22 FCAR MPPED2 APOB ERN2 RIBC2 CRCT1 BTBD16 SEMA6C
FOLR3 RTP4 CYB5D2 COL7A1 CLEC10A CACNB2 DAO MAGEB3 KRT27 SEMA5B DISP2 OR8K1 FERD3L HM13 TRGV5 RAPSN CAMK1G CXCL6 OR52A4P CAVIN2 GALP SLC49A3 PTPRN FUZ LCN10

Gene list: MDAMB468
